PFOCR Pathway Figure Associations 2024
Organism: Homo sapiens
Source: Harmonizome
Sets of genes/proteins extracted from pathway figures in research publications using optical character recognition, updated for 2024

## PMC10937455__F1
The intrinsic immune system in the pathogenesis of GN (Pathway Figure Optical Character Recognition, )
Genes: CD14, MYD88, NLRP3

## PMC11120359__F1
Representation of the signaling pathway in the activation of CXCR4 (left) and ACKR3 (right) (Pathway Figure Optical Character Recognition, )
Genes: ACKR3, CXCL12, CXCR4, MTOR

## PMC1838411__F1
Roles of p16INK4a/RB-pathway in senescence cell cycle arrest (Pathway Figure Optical Character Recognition, )
Genes: CDK4, CDK6

## PMC10452461__F2
Fusobacterium affects chemotherapy drugs (Pathway Figure Optical Character Recognition, )
Genes: MYD88, TLR4

## PMC1584297__F9
Cross-talk between the NFKB and the STAT3 pathways (Pathway Figure Optical Character Recognition, )
Genes: IL6, IL6R, STAT3

## PMC10473946__F1
Impact of inhaled and intranasal corticosteroids on glucose metabolism and diabetes mellitus: A mini review (Pathway Figure Optical Character Recognition, )
Genes: ANGPTL4, GC, IRS1

## PMC1904333__F2
Hepcidin regulation: ironing out the details (Pathway Figure Optical Character Recognition, )
Genes: HAMP, HFE, HJV, SMAD4, STAT3, TFR2

## PMC10420159__F1
Immune checkpoints in a tumor microenvironment (TME) (Pathway Figure Optical Character Recognition, )
Genes: APCS, CD80, CD86, HHLA2, LAG3

## PMC1143566__F2
A schematic diagram for the hedgehog (HH) signaling pathway (Pathway Figure Optical Character Recognition, )
Genes: DHH, IHH, SHH, SMO, SUFU

## PMC3194221__F2
1,25(OH)2D3 intracellular signalling pathway (Pathway Figure Optical Character Recognition, )
Genes: RXRA, SRC, VDR

## PMC11278107__F3
Antifibrotic activity of EchA in SSc model (Pathway Figure Optical Character Recognition, )
Genes: CCL18, CD163, CD68, NOS2, SMAD3, TLR2

## PMC2442829__F1
Targeting the PI3K/Akt/mTOR pathway: effective combinations and clinical considerations (Pathway Figure Optical Character Recognition, )
Genes: MTOR, PDK1, PI3, PTEN, RHEB, TSC2

## PMC10937592__F4
SCFAs bind with FFAR2, FFAR3 and GPR109A to improve hepatic steatosis, respectively (Pathway Figure Optical Character Recognition, )
Genes: FAS, FFAR2, FFAR3

## PMC10851593__F4
Lignin synthesis pathway map (Pathway Figure Optical Character Recognition, )
Genes: CAD, COMT, INS

## PMC2864807__F2
PPAR Signaling Pathway and Cancer-Related Proteins in Celiac Disease-Associated Tissue Damage. (Pathway Figure Optical Character Recognition, )
Genes: ACADM, APOC3, FABP2, HMGCS2

## PMC2962793__F2
Cytochrome P450 epoxygenase expression in tumor cell compartments and their potential role in cell-cell communication in the tumor stroma (Pathway Figure Optical Character Recognition, )
Genes: CYP2C8, CYP2C9, CYP2J2, FGF2

## PMC2673277__F7
The assembly of 14-3-3:Shc scaffolds (Pathway Figure Optical Character Recognition, )
Genes: JAK2, SRC

## PMC10812436__F3
Main anti-inflammatory properties of HDLs (Pathway Figure Optical Character Recognition, )
Genes: CCL2, ICAM1, TNF, VCAM1

## PMC2640984__F3
Distribution between short and long flap removal pathways (Pathway Figure Optical Character Recognition, )
Genes: DNA2, FEN1, PIF1

## PMC10142234__F1
Graphical representation of JAK-STAT signaling pathway and therapeutic compounds suppressing it through the inhibition of one or several members of the family (Pathway Figure Optical Character Recognition, )
Genes: JAK1, JAK2, JAK3, TYK2

## PMC10572209__F7
Molecular pathways in Hep3B cell line (Pathway Figure Optical Character Recognition, )
Genes: BAD, CDK4, GRP, INS, MAFK, PTEN

## PMC10741879__F7
Schematic model showing the tumor-progression-promoting interaction between CRC cells and TAMs (Pathway Figure Optical Character Recognition, )
Genes: CCL2, CCL7, CCL8, LAMP2, LDHA, MTOR

## PMC3162452__F7
Schematic representation of intracellular pathways implicated in the regulation of cholesterol homeostasis and inflammatory response in human macrophages by IL-6 (Pathway Figure Optical Character Recognition, )
Genes: ABCA1, JAK2, STAT3

## PMC10377024__F4
Landscape of Genetic Mutations in Appendiceal Cancers (Pathway Figure Optical Character Recognition, )
Genes: EGF, EGFR, FLT3, HGF, TGFA

## PMC10865418__F5
Schematic diagram illustrating the hypothesis of signaling regulation in aGVHD (Pathway Figure Optical Character Recognition, )
Genes: CD4, FOXP3, MTOR

## PMC1134761__F4
Essential tension and constructive destruction: the spindle checkpoint and its regulatory links with mitotic exit (Pathway Figure Optical Character Recognition, )
Genes: APC, CA4, NET1

## PMC10151765__F2
Generation, activation, and polarization of monocyte-derived macrophages in human malignancies (Pathway Figure Optical Character Recognition, )
Genes: FADD, FAS, FYN, PARP1

## PMC2953155__F5
Model schematic of Nipah virus-triggered DC immune response mechanisms and antagonist activity of the response (Pathway Figure Optical Character Recognition, )
Genes: CCL4, IRF7, JAK1, TYK2

## PMC10750291__F4
Biological mechanism and emerging therapeutic interventions of liver aging (Pathway Figure Optical Character Recognition, )
Genes: ATF2, MAX, MKKS, NLK, TRADD

## PMC10149936__F14
Cofilin activation in pancreatic acinar cells plays a pivotal convergent role for mediating CCK-stimulated enzyme secretion and growth (Pathway Figure Optical Character Recognition, )
Genes: PAK4, RAC1, RHO, SRC

